nucleus (part 1 of 3)
Rattus norvegicus, Gene Ontology annotations

A membrane-bounded organelle of eukaryotic cells in which chromosomes are housed and replicated. In most cells, the nucleus contains all of the cell's chromosomes except the organellar chromosomes, and is the site of RNA synthesis and processing. In some species, or in specialized cell types, RNA metabolism or DNA replication may be absent.

Identifier: GO:0005634
Synonyms: cell nucleus
Parent terms: is a intracellular membrane-bounded organelle
Child terms with annotated genes: nuclear envelope (496); nuclear microtubule (1); nuclear lumen (5071); nuclear inclusion body (13); germ cell nucleus (53); megasporocyte nucleus (1); pronucleus (30); nuclear protein-containing complex (2198)
Aspect: cellular component
Further genes annotated only to more specific terms: 3083
Evidence codes: EXP inferred from experiment; IBA biological aspect of ancestor; IC inferred by curator; IDA direct assay; IEA electronic annotation; IMP mutant phenotype; ISO sequence orthology; ISS sequence or structural similarity; NAS non-traceable author statement; TAS traceable author statement

Genes annotated directly (405):
- A1cf (APOBEC1 complementation factor): is active in, IBA | located in, EXP PMID:11870221; IEA; ISO
- Aars1: is active in, ISS; IEA; ISO | located in, IEA
- Abi1: located in, EXP PMID:17304222; IEA
- Abl1: located in, IDA (part of hippocampal neuron) PMID:24658113; IEA; ISO
- Actl6b: located in, IDA PMID:12368262; IEA; ISO
- Adcy1: located in, IDA PMID:11457491
- Adcy10: located in, EXP PMID:12475901; IDA PMID:22649251; ISS; IEA; 1 more
- Adcy3: located in, IDA PMID:11457491
- Afg2b: is active in, IBA | located in, EXP PMID:34626583; IEA; ISO
- Ahr: is active in, IBA; ISO | located in, IDA PMID:15492120; IDA PMID:7812217; ISS; IEA; 1 more
- Akap6: located in, IDA (part of regular ventricular cardiac myocyte) PMID:9679148
- Akap7: located in, EXP PMID:15037626; ISS; IEA; ISO
- Akirin2: is active in, IBA; ISO | located in, IDA PMID:18460465; IEA; ISO
- Akt1: located in, IDA (existence overlaps DNA damage response; part of hippocampal neuron; existence overlaps cellular response to nerve growth factor stimulus) PMID:20605787; ISS; IEA; ISO
- Alx1: is active in, IBA | located in, IDA PMID:12390248; EXP PMID:12929931; IEA; ISO
- Amigo2: located in, EXP PMID:12843293; IEA
- Ankle1: colocalizes with, IEA | located in, IEA; ISO
- Ankrd1: is active in, IBA | located in, IDA PMID:11309420; IDA PMID:19525294; IEA; ISO
- Anp32b: is active in, IBA | located in, EXP PMID:11162633; IEA; ISO
- Anxa1: is active in, IBA | located in, EXP PMID:12467520; IEA; ISO
- Apbb1: is active in, IBA | located in, IDA PMID:12089154; EXP PMID:18304449; IDA PMID:18922798; IDA PMID:19282473; 3 more
- Apbb3: is active in, IBA | located in, IDA PMID:12089154; ISS; IEA; ISO
- Apobec1: is active in, IBA | located in, NAS PMID:10781591; ISS; IEA; ISO
- Ar: is active in, IBA | located in, IDA PMID:3678734; EXP PMID:9725910; IEA; ISS; 1 more
- Arhgap35: located in, EXP PMID:1581965; IEA
- Armc5: is active in, IEA; ISO | located in, ISS; IEA; ISO
- Arnt2: is active in, IBA | located in, IDA PMID:12859947; IEA; ISS; ISO
- Ascl2: located in, EXP PMID:12196582; IEA; ISO
- Aspa (aspartoacylase): located in, EXP PMID:16935940; IEA
- Atf4: is active in, IBA | located in, EXP PMID:10924501; IEA; ISO
- Atf6: is active in, IBA | located in, IDA PMID:22682248; IEA; ISO
- Atn1: is active in, IBA | located in, IDA PMID:19131340; IEA; ISO
- Azin2: located in, IDA PMID:19718454; IEA; ISO
- Bex1: is active in, IBA | located in, IDA PMID:15958283; IDA PMID:16498402; IEA; ISO
- Bex2: is active in, IBA | located in, IDA PMID:15958283; IEA
- Bex4: is active in, IBA | located in, IDA PMID:15958283; IEA; ISO
- Bhlha15: is active in, IBA | located in, IDA PMID:9073453; IEA; ISO
- Bhmt: located in, IDA PMID:28288879; IEA
- Bmal1: is active in, IBA | located in, IDA PMID:22356123; IEA; ISS; ISO
- Bnip3: is active in, IBA | located in, IDA PMID:14972662
- Brsk2: located in, ISS PMID:15150265
- Ca3: located in, IDA PMID:10064618
- Cabp1: located in, IDA PMID:15140941
- Calm1: is active in, IBA | located in, IDA PMID:11072096; IDA PMID:17482793
- Calm2: is active in, IBA | located in, IDA PMID:11072096; IDA PMID:17482793
- Calm3: is active in, IBA | located in, IDA PMID:11072096; IDA PMID:17482793
- Camk2d: located in, IDA (part of heart) PMID:12676814; IEA; ISO
- Camk2n2: located in, EXP PMID:9724800; IEA
- Carf: is active in, IBA | located in, IDA PMID:11832226; IEA; ISO
- Carm1 (coactivator-associated arginine methyltransferase 1): located in, EXP PMID:16508003; IEA; ISO
- Cask: located in, EXP PMID:10749215; IDA PMID:18664494; IEA; ISO
- Casp14: located in, IEA; ISO | part of, IEA
- Casp8: located in, EXP PMID:10197541; IEA; ISO
- Casp8ap2: located in, IDA (part of mesenchymal stem cell) PMID:19721136; ISO
- Catip: located in, EXP PMID:24475127; ISS; IEA; ISO
- Cavin1 (caveolae associated protein 1): located in, EXP PMID:11702238; EXP PMID:16236245; ISS; IEA; 2 more
- Cc2d1a: is active in, IBA | located in, IDA PMID:21155902; IEA
- Cc2d1b: is active in, IBA | located in, IDA PMID:21155902; IEA
- Ccn5: located in, IDA PMID:20531984; IEA; ISO
- Cdc5l: located in, EXP PMID:11694351; EXP PMID:11884640; IEA; ISO
- Cdk1: is active in, IBA | located in, EXP PMID:19821535; EXP PMID:2541912; IEA; ISO
- Cdk2 (cyclin dependent kinase 2): is active in, IBA | located in, IDA PMID:15696186; ISO
- Cdk4 (cyclin-dependent kinase 4): is active in, IBA | located in, IDA PMID:18353414; ISS; IEA; ISO
- Cdk5 (cyclin-dependent kinase 5): is active in, IBA | located in, IDA PMID:16192386; ISS; IEA; ISO
- Cdk5r1: located in, IDA PMID:16192386; ISS; IEA; ISO
- Cdkl3: is active in, IBA | located in, IDA PMID:20347982; IEA
- Cdx2: is active in, IBA | located in, IDA PMID:22184114; IEA; ISO
- Cebpa: is active in, IBA | located in, IDA PMID:20176812; EXP PMID:8367486; IDA PMID:8657121; NAS PMID:8657121; 1 more
- Cebpb: is active in, IBA | located in, IDA PMID:8657121; NAS PMID:8657121; IEA; ISO
- Cebpg: is active in, IBA | located in, IEA; ISO; ISS PMID:7501458
- Cftr: located in, IDA PMID:29453757; IEA
- Chd5: is active in, IBA | located in, IDA PMID:21931736; IEA; ISO
- Chd8: is active in, IBA | located in, IDA PMID:10921920; IDA PMID:11744694; IEA; ISO
- Chp1: located in, IDA PMID:14769882; EXP PMID:20720019; IDA PMID:22463919; IEA
- Chp2: located in, IDA PMID:22463919; ISS; IEA; ISO
- Clcc1: located in, IDA PMID:11279057
- Clock: located in, IDA PMID:22356123; IEA; ISO
- Commd5: is active in, IBA | located in, IDA PMID:10918053; IEA; ISO
- Cops2 (COP9 signalosome subunit 2): located in, EXP PMID:12524175; IEA; ISO
- Cpd: located in, IDA PMID:11181555; IEA
- Cpe: located in, IDA PMID:25426952
- Creb1: is active in, ISO | located in, IDA PMID:12697699; IDA PMID:19033670; IEA; ISO
- Csrp3: is active in, IBA | located in, EXP PMID:16963613; EXP PMID:19376126; IDA PMID:9234731; IEA
- Ctbp1 (C-terminal binding protein 1): is active in, IBA | located in, IMP PMID:11590170; EXP PMID:25652077; ISS; IEA; 1 more
- Ctnnb1: is active in, IBA; ISO | located in, IDA PMID:16805831; EXP PMID:16815997; IEA; ISO | part of, IDA PMID:16690606; IDA PMID:20097766
- Dapk3: is active in, IBA | located in, EXP PMID:10602474; IDA PMID:10602480; EXP PMID:17953487; EXP PMID:20854903; 3 more
- Daxx: is active in, IBA; ISO | located in, ISS; ISO
- Dcun1d5: is active in, IBA | located in, IDA PMID:29958295; ISS; IEA; ISO
- Ddit3: located in, IDA (part of dopaminergic neuron; part of substantia nigra) PMID:16135078; IDA PMID:28667101; IDA PMID:8657121; NAS PMID:8657121; 2 more
- Ddx25: is active in, IBA | located in, IDA PMID:16968703; IEA; ISO
- Dgkq: located in, EXP PMID:15337525; IEA; ISO
- Dgkz (diacylglycerol kinase zeta): located in, EXP PMID:8855332; IEA; ISO
- Diaph3: located in, EXP PMID:18651670; IEA; ISO
- Dmd: located in, IDA PMID:15149856; ISO
- Dnajc17: located in, IDA PMID:20160132; IEA
- Dnase1l3: is active in, IBA | located in, EXP PMID:9665719; IEA; ISO
- Dnmt1: is active in, IBA; ISO | located in, IDA PMID:22880885; ISS; IEA; ISO
- Dnmt3a: is active in, IBA | located in, IDA PMID:22880885; ISS; IEA; ISO; 1 more
- Dnph1: is active in, IBA | located in, IDA PMID:9271375; IEA; ISO
- Dspp: is active in, IBA | located in, IDA PMID:23525114; ISO
- Dut: is active in, IEA; ISO | located in, EXP PMID:8910358; IEA; ISO
- Dyrk1a: is active in, IBA; ISO | located in, IDA PMID:9748265; ISO
- Egr1: is active in, IBA | located in, IDA (part of glomerular mesangial cell) PMID:14979875; IDA PMID:1859855; IDA PMID:8910451; IEA; 1 more
- Ehmt2: located in, IDA PMID:22880885; IEA; ISO
- Eif4a3: located in, EXP PMID:17632064; IDA PMID:19716792; IEA; ISO
- Elavl1: located in, IDA (part of cardiac myoblast) PMID:28350193; ISS; IEA; ISO
- Elk1: is active in, IBA | located in, IDA PMID:12716432; ISS; IEA; ISO
- Emp2: located in, IDA PMID:24814193; IEA
- Ep300: located in, IDA PMID:28230854; IEA; ISO
- Esr1: is active in, IBA; ISO | located in, IDA PMID:15705806; IEA; ISO
- Fbxo3: is active in, IEA; ISO | located in, ISS; IEA
- Fgf18: located in, IDA (part of liver) PMID:16756958
- Fgfr1: located in, EXP PMID:15117958; IEA
- Flad1: located in, IDA PMID:23946482; IDA PMID:25954742; IEA; ISO
- Fmr1: is active in, IBA; ISO | located in, IDA PMID:9030614; IEA; ISO
- Fos: is active in, IBA | located in, IDA PMID:19033670; IDA PMID:7595148; IEA; ISO
- Fosb: is active in, IBA | located in, IDA PMID:17572394; IDA PMID:19324071; IDA PMID:20438612; IDA PMID:33662520; 3 more
- Fosl2 (FOS like 2, AP-1 transcription factor subunit): is active in, IBA | located in, EXP PMID:15299028; IEA; ISO
- Foxa2: is active in, IBA | located in, IDA PMID:11875061; IEA; ISO
- Foxe3: is active in, IBA | located in, ISS; IEA; ISO; ISS PMID:17064680; 1 more
- Foxo1: is active in, IBA; ISO | located in, IDA PMID:30186875; ISS; IEA; ISO
- Foxo3: is active in, IBA | located in, IDA (part of cardiac muscle cell) PMID:22362515; IEA; ISO
- Fyn: located in, IDA (part of cardiac muscle cell) PMID:27525436; ISS; IEA; ISO
- Gapdh: located in, IDA PMID:15951807; IDA PMID:19607794; IDA PMID:20972425; IEA; 1 more
- Gch1: located in, IDA PMID:18061195; IEA; ISO
- Gck: located in, EXP PMID:10456334; IDA PMID:10601273; IEA; ISO
- Gckr: located in, EXP PMID:10456334; IDA PMID:10601273; IEA; ISO
- Gnl3: located in, IDA PMID:15657390; IEA; ISO
- Gpr88: located in, IDA PMID:26918661; IEA
- Gpx4 (glutathione peroxidase 4): is active in, IBA | located in, EXP PMID:11344099; ISS; IEA; ISO
- H4c1: is active in, IBA | located in, EXP PMID:1582415; IEA; ISO
- H4c14: is active in, IBA | located in, EXP PMID:1582415; IEA; ISO
- H4c8: is active in, IBA | located in, EXP PMID:1582415; IEA; ISO
- H4cl1 (histone H4C like 1): is active in, IBA | located in, EXP PMID:1582415; IEA; ISO
- Habp4 (hyaluronan binding protein 4): is active in, IBA | located in, IDA PMID:15862299; IEA; ISO
- Hand1: is active in, IBA | located in, IDA PMID:23911935; IEA; ISO
- Hand2: is active in, IBA | located in, IC PMID:11994297; IEA; ISO
- Hap1: located in, EXP PMID:9742138; IEA
- Hdac1: located in, IDA PMID:19765194; IDA PMID:30980393; IEA; ISO
- Hdac3: is active in, ISO | located in, IDA PMID:17079677; ISS; IEA; ISO
- Hdac5: is active in, ISO | located in, IDA PMID:12896970; IEA; ISO
- Hdac7: is active in, ISS; ISO | located in, TAS PMID:12711221; ISS; IEA; ISO
- Hdgf: is active in, IBA | located in, IDA PMID:19162039; ISS; IEA; ISO
- Hdgfl2: is active in, IBA | located in, IDA PMID:26252862; ISS; IEA; ISO
- Hif1a: is active in, IBA | located in, IDA PMID:18614764; IDA PMID:26071548; IEA; ISS; 1 more
- Hif1an (hypoxia inducible factor 1 subunit alpha inhibitor): colocalizes with, IEA | is active in, IBA | located in, IEA; ISO
- Hist1h2ao: is active in, IBA | located in, EXP PMID:1582415; IEA; ISO
- Hmgb1: is active in, IBA | located in, EXP PMID:22869893; IEA; ISO
- Hmox1: located in, IDA PMID:17430897; ISO
- Hnf1a: is active in, IBA | located in, IDA PMID:1763325; IEA; ISO
- Hnf1b: is active in, IBA | located in, IEA; ISO; ISS PMID:1677179
- Hnf4a (hepatocyte nuclear factor 4, alpha): is active in, IBA | located in, IDA PMID:19651776; IEA; ISO
- Hnrnpa2b1: located in, IDA PMID:10567417; EXP PMID:20406423; EXP PMID:24098712; ISS; 2 more
- Hopx: is active in, IBA | located in, EXP PMID:12297046; IEA; ISO
- Hsp90aa1: is active in, IBA | located in, IDA PMID:24782094; IDA PMID:39855313; ISS; IEA; 1 more
- Hspa4l: located in, IDA PMID:10806408; IEA
- Huwe1 (HECT, UBA and WWE domain containing E3 ubiquitin protein ligase 1): is active in, IBA | located in, IDA PMID:7968380; IEA; ISO
- Id2: is active in, IBA | located in, IDA PMID:11301021; ISS; IEA; ISO
- Ints1: is active in, IEA; ISO | located in, ISO
- Ints14: is active in, IEA; ISO | located in, ISS; IEA
- Ipmk: is active in, IBA | located in, IDA PMID:15528195; IDA PMID:16123124; IEA; ISO
- Irf2bpl (interferon regulatory factor 2 binding protein-like): is active in, IBA | located in, IDA (part of arcuate nucleus of hypothalamus; part of ventromedial nucleus of hypothalamus; part of hypothalamic gonadotropin-releasing hormone neuron; part of medial preoptic region) PMID:17627301; IEA
- Isl1: is active in, IBA | located in, IDA PMID:11043578; ISS; IEA; ISO
- Itpkc: is active in, IBA | located in, EXP PMID:12649294; ISS; IEA; ISO
- Jmjd6: is active in, IBA; ISO | located in, ISS; ISO
- Jun (Jun proto-oncogene, AP-1 transcription factor subunit): located in, IDA PMID:8583508; ISS; IEA; ISO
- Junb (JunB proto-oncogene, AP-1 transcription factor subunit): located in, IDA PMID:8583508; IEA
- Jund: is active in, IDA PMID:10523647 | located in, IDA PMID:22827527; IDA PMID:8583508; IEA
- Kars1: located in, IDA PMID:19524539; EXP PMID:23159739; IEA; ISO
- Kdm1a: is active in, ISO | located in, IEA; ISS; ISO
- Khdrbs1: is active in, IBA | located in, IDA PMID:10332027; IDA (part of dentate gyrus of hippocampal formation) PMID:15345239; ISS; IEA; 1 more
- Khdrbs3 (KH RNA binding domain containing, signal transduction associated 3): is active in, IBA | located in, IDA (part of CA4 field of hippocampus) PMID:15345239; IEA; ISO
- Klf10: is active in, IBA | located in, IDA PMID:20070857; IEA; ISO
- Klhdc2: is active in, ISS; ISO | located in, IEA; ISO
- Klhl22: colocalizes with, ISS; IBA | located in, ISS; IEA; ISO
- Kpna1: is active in, IBA | located in, IDA PMID:18303947; ISS; IEA; ISO
- Lhx1 (LIM homeobox 1): is active in, IBA | located in, IDA PMID:8793615; IEA; ISO
- Lipe: located in, ISS PMID:15242332
- LOC134484451 (sex-determining region Y protein-like): is active in, IBA | located in, EXP PMID:16488877; IEA
- Luzp1: located in, EXP PMID:8812416; IEA; ISO
- Maf1: is active in, IBA; ISO | located in, IDA PMID:20417281; ISS; IEA; ISO
- Mafa: is active in, IBA | located in, EXP PMID:15665000; IEA; ISO
- Magoh: located in, EXP PMID:16275927; IEA; ISO
- Map2k1: located in, TAS PMID:19565474; ISS; IEA; ISO
- Map2k2: located in, TAS PMID:19565474
- Mapk1: is active in, IBA | located in, TAS PMID:19565474; IEA; ISO
- Mapk14: is active in, IBA | located in, IEA; ISO; ISS PMID:10601328
- Mapk15: is active in, IBA | located in, IDA PMID:9880541; EXP PMID:9891064; IEA; ISO
- Mapk3: is active in, IBA | located in, TAS PMID:19565474; IEA; ISO
- Max: located in, IDA PMID:14603520; IEA; ISO
- Mecr: located in, EXP PMID:25031892; IEA
- Mef2a: is active in, IBA | located in, IDA PMID:17696759; ISS; IEA; ISO
- Mef2c: is active in, IBA | located in, IDA PMID:15862299; IDA PMID:17696759; IEA; ISO
- Mef2d: is active in, IBA | located in, IDA PMID:17696759; IEA; ISO
- Megf8: located in, ISS (part of fibroblast); ISO
- Men1: located in, IDA PMID:10612420; IEA; ISO
- Midn: is active in, IBA | located in, EXP PMID:24187134; IEA; ISO
- Mki67: is active in, IBA | located in, IDA PMID:12368262; IEA; ISO
- Mlxipl: is active in, IBA; ISO | located in, IDA PMID:20025850; IEA; ISO
- Morf4l1: located in, IEA; ISS
- Mrtfa (myocardin related transcription factor A): located in, IDA PMID:31928221; IEA; ISO
- Msi1: located in, EXP PMID:12205668; IEA; ISO
- Mt1a: is active in, IBA | located in, ISS
- Mt2: is active in, IBA | located in, ISS
- Mt3: is active in, IBA | located in, ISS
- Mta1: located in, IDA PMID:10393810; IEA; ISO
- Mtpn: is active in, IBA | located in, IDA PMID:18693253; IEA
- Mustn1: located in, IDA PMID:14718386; IEA; ISS; ISO
- Mx1: is active in, IBA | located in, IDA PMID:2173790; IEA; ISO
- Myocd: is active in, IBA | located in, EXP PMID:12392995; IDA PMID:19237536; IDA PMID:31928221; ISS; 2 more
- Myod1: is active in, IBA; ISO | located in, IEA; ISO; ISS PMID:11711431
- Myog: is active in, IBA | located in, IDA PMID:14751541; IEA; ISO
- Myt1l: is active in, IBA | located in, EXP PMID:9373037; IEA; ISS; ISO
- Neurod1: is active in, IBA | located in, IDA PMID:12297313; IEA; ISO
- Nexmif: is active in, IBA | located in, EXP PMID:24071057; EXP PMID:27822498; IEA; ISO
- Nf1: located in, IDA PMID:1550670; ISS; IEA
- Nfat5: is active in, IBA | located in, EXP PMID:23233732; ISS; IEA; ISO
- Nfatc1: is active in, ISO | located in, IDA PMID:18675800; IEA; ISO
- Nfatc3: is active in, IBA | located in, IDA PMID:19538478; IDA PMID:30980393; ISS; IEA; 1 more
- Nfatc4: is active in, IBA | located in, IDA PMID:22343722; ISS; IEA; ISO
- Nfe2l2: is active in, IBA | located in, IDA PMID:16314513; IDA PMID:23706097; IEA; ISO
- Nhej1: is active in, ISO | located in, IEA; ISS; ISO; ISS PMID:16439205
- Nkx2-1: is active in, IBA | located in, IMP PMID:11854319; IMP PMID:9425125; ISS; IEA; 1 more
- Nos1: is active in, IBA | located in, IDA PMID:11590170; IDA PMID:26607632; IEA
- Nos1ap: located in, IDA (part of fetal cardiomyocyte) PMID:24665357
- Nos2: is active in, IBA | located in, IDA PMID:11943139; IEA
- Nos3: is active in, IBA | located in, IDA PMID:11943139; IEA; ISO
- Notch1: located in, IDA (part of aortic valve; part of cardiac valve cell) PMID:23583836; ISS; IEA; ISO
- Nox4: located in, IDA (part of cardiac muscle cell) PMID:27525436; IDA PMID:27998200; ISS; IEA; 1 more
- Npm1: is active in, ISO | located in, ISS; ISO
- Nr3c1: colocalizes with, IDA PMID:17827210 | is active in, ISO | located in, IEA; ISS; ISO
- Nr3c2: is active in, IBA | located in, IDA PMID:16087789; IEA
- Nr5a1: located in, IDA PMID:12697699; IEA; ISO
- Nsfl1c (NSFL1 cofactor): is active in, IBA | located in, EXP PMID:12810701; IEA
- Nsmf: is active in, IBA | located in, IDA PMID:18303947; IDA PMID:19608740; IDA PMID:21364755; ISS; 2 more
- Nucks1: located in, TAS PMID:1627131; ISS; IEA; ISO
- Oas1a: is active in, ISO | located in, IDA PMID:18421422; ISS; IEA; ISO
- Oaz1: is active in, IBA | located in, IDA PMID:12941943
- Oga: located in, EXP PMID:8034696; IEA; ISO
- Ogt (O-linked N-acetylglucosamine (GlcNAc) transferase): is active in, ISO | located in, EXP PMID:18288188; EXP PMID:24995978; EXP PMID:9083067; IEA; 1 more
- Omp: is active in, IBA | located in, IDA PMID:12911636; ISO
- Pak2: is active in, IEA; ISO | located in, ISS; IEA; ISO
- Parp1: is active in, ISO | located in, IDA PMID:22073128; IEA; ISS; ISO
- Pax6: is active in, IBA | located in, EXP PMID:24952136; ISS; IEA; ISO
- Pcbd1: located in, EXP PMID:8444860; IEA; ISO
- Pcna: located in, IDA PMID:8837726; ISS; IEA; ISO
- Pcyt1a: located in, IDA PMID:8185307; IEA; ISO
- Pdcd4: is active in, IBA | located in, IDA (part of mesothelial cell; part of epicardium of ventricle) PMID:23441172; ISS; IEA; ISO
- Pdgfra: located in, IDA PMID:11788434; ISO
- Pdgfrb: located in, IDA PMID:11788434
- Pds5b (PDS5 cohesin associated factor B): is active in, IBA | located in, IDA PMID:12072405; IEA
- Pdzd2: located in, IDA PMID:12671685; IEA
- Pelp1: is active in, IBA | located in, EXP PMID:16141397; IEA; ISO
- Per1: is active in, IBA | located in, IDA PMID:22356123; IEA; ISO
- Per2 (period circadian regulator 2): is active in, IBA | located in, EXP PMID:11533252; IEA; ISO
- Pgam1: located in, IDA PMID:1314249
- Pgam2 (phosphoglycerate mutase 2): located in, IDA PMID:2158448
- Phactr1: located in, IDA PMID:26098115; ISS; IEA; ISO
- Phb2: located in, EXP PMID:11302691; ISS; IEA; ISO
- Phf5a: located in, IC PMID:12810571; IEA; ISO
- Pias2 (protein inhibitor of activated STAT, 2): located in, IDA PMID:9920921; IEA; ISO
- Pias3: located in, EXP PMID:9565597; IEA; ISO
- Polr1d: located in, ISO; IEA
- Pou3f3 (POU class 3 homeobox 3): located in, IMP PMID:15713637; IDA PMID:9632656; IEA; ISO
- Pou4f2: located in, EXP PMID:18368538; ISS; IEA; ISO
- Ppm1e: is active in, IBA | located in, IDA PMID:11726284; EXP PMID:16269004; IEA; ISO
- Ppp2ca: is active in, ISS; ISO | located in, ISS; IEA; ISO
- Ppp4c: is active in, IBA | located in, IDA PMID:16830232; IEA; ISO
- Ppp5c: is active in, IBA | located in, EXP PMID:12176367; IEA; ISO
- Ppt1: located in, ISO; ISS PMID:8895569
- Preb: located in, EXP PMID:10194769; IEA; ISO
- Prkaa1: is active in, IBA | located in, IDA PMID:27090119; ISS; IEA; ISO
- Prkca: located in, EXP PMID:15271671; IEA; ISO
- Prkci: located in, EXP PMID:11891849; ISS; IEA; ISO
- Prkd1: located in, IDA PMID:16648482; IDA PMID:25889640; IEA; ISO
- Prpf19: located in, IDA PMID:16352598; ISS; IEA; ISO
- Prr7: is active in, IBA | located in, IDA (part of hippocampal neuron) PMID:27458189; IEA; ISO
- Prx: is active in, IBA | located in, EXP PMID:10671475; IEA; ISO
- Psma2: is active in, ISO | located in, EXP PMID:8794741; IEA; ISO
- Psmc3ip (PSMC3 interacting protein): located in, IDA PMID:11739747; IEA
- Psmd9: is active in, IBA | located in, IDA PMID:10567574
- Ptf1a: is active in, IBA | located in, IDA PMID:1720355; IEA
- Ptgr1: located in, IDA PMID:24853774
- Ptk2: located in, EXP PMID:12732587; EXP PMID:14500712; EXP PMID:16373587; IEA; 1 more
- Ptp4a1: is active in, IBA | located in, EXP PMID:8196618; IEA
- Ptpn6 (protein tyrosine phosphatase, non-receptor type 6): located in, EXP PMID:17068200; IEA; ISO
- Purb: located in, IEA; ISS; ISO | is active in, IDA (part of cardiac muscle cell) PMID:12933792; IBA
- Rab28: located in, EXP PMID:23457503; IEA
- Rad21: located in, IDA PMID:36538854; IEA; ISO
- Ranbp2: is active in, IEA; ISO | located in, ISO
- Rasd1: located in, IDA PMID:18922798; IEA
- Rbfox2: is active in, IBA | located in, IDA PMID:27485310; IDA PMID:28993448; ISS; IEA; 1 more
- Rbm20: is active in, IDA PMID:23307558; IDA PMID:35394688; IBA; IEA; 1 more | located in, IEA; ISS; ISO
- Rbm3 (RNA binding motif protein 3): located in, IDA PMID:17403028; IEA
- Rbm8a: located in, EXP PMID:16275927; IEA; ISO
- Rec8: located in, EXP PMID:12615909; IEA; ISO
- Rel: located in, IDA PMID:11912207; ISO | part of, IEA
- Rela: is active in, ISO | located in, IDA PMID:11912207; IDA (existence overlaps cellular response to hypoxia; part of fibroblast of cardiac tissue) PMID:20546595; EXP PMID:23457503; IEA; 1 more
- Relb: is active in, IBA | located in, IEA; ISO | part of, IEA
- Rere: is active in, IBA | located in, IEA; ISO | part of, IEA
- Rest (RE1-silencing transcription factor): is active in, IBA | located in, IDA PMID:10490617; IDA PMID:12657670; IDA PMID:19342457; IDA PMID:21536750; 6 more
- Rfc1: is active in, IBA | located in, IDA PMID:11356826; IEA; ISO
- Rfx2: is active in, IBA | located in, IDA PMID:16676351; IEA
- Rgs12: is active in, IBA | located in, IDA PMID:16819986; IEA; ISO
- Rgs14: is active in, IBA | located in, IDA PMID:16870394; IEA; ISO
- Rgs2: located in, ISS; ISO | part of, IEA
- Rgs7bp: is active in, IBA | located in, EXP PMID:21343290; IEA; ISO
- Rgs8: located in, IDA PMID:12880183; IEA
- Rhno1: is active in, IBA | located in, IEA; ISS
- Rnf10: located in, IDA PMID:18941509; IEA
- Rnf2: is active in, ISS; ISO | located in, ISS; IEA; ISO
- Rnf4: is active in, IBA | located in, IDA PMID:11319220; EXP PMID:9710597; IEA; ISO
- Rps3: is active in, IBA | located in, IDA (existence overlaps DNA damage response; part of hippocampal neuron; existence overlaps cellular response to nerve growth factor stimulus) PMID:20605787; ISS; IEA; ISO
- Rps6ka1: located in, EXP PMID:15117958; IEA
- Runx2: located in, IDA PMID:31710760; IEA; ISS; ISO
- Rxra: is active in, IBA | located in, EXP PMID:28167758; EXP PMID:28267642; IEA; ISO
- Rxrb: is active in, IBA | located in, EXP PMID:28267642; IEA; ISO
- Safb: is active in, IBA | located in, EXP PMID:9671816; IEA; ISO
- Scaf8: located in, EXP PMID:9528809; IEA; ISO
- Sgf29: located in, EXP PMID:17334388; IEA
- Siah1: located in, IDA PMID:15951807; IEA
- Sin3a: located in, IDA PMID:18945670; IEA; ISO
- Sirt1: is active in, IBA | located in, IDA PMID:20089851; ISS; IEA; ISO
- Smad3: located in, IDA PMID:22073128; EXP PMID:8917532; IEA; ISO | part of, IDA PMID:16690606; IDA PMID:20097766
- Smu1: located in, EXP PMID:11410362; ISS; IEA; ISO
- Snrk: located in, IDA PMID:10930554; IEA
- Sod1: is active in, IBA | located in, IDA PMID:16372329; ISS; IEA; ISO
- Sod3: located in, IDA PMID:16372329
- Sox10: is active in, IBA | located in, EXP PMID:9412504; ISS; IEA; ISO
- Sox11: is active in, IBA | located in, IDA PMID:12637543; ISS; IEA; ISO
- Sox17: is active in, IBA | located in, IDA PMID:20204374; IEA; ISO
- Sox2: located in, IDA PMID:24170317; IEA; ISO
- Sp1: is active in, IBA | located in, IDA (part of glomerular mesangial cell) PMID:14979875; ISS; IEA; ISO
- Sp6: is active in, IBA | located in, IEA; ISO | part of, IDA PMID:22676574
- Spaca9: located in, IDA PMID:18756329; IEA
- Spata2: located in, EXP PMID:11322771; IEA
- Srgap2: located in, IDA PMID:17710530; IDA PMID:27748913; IEA
- Sry2: is active in, IBA | located in, EXP PMID:16488877; IEA
- Sry4 (sex-determining region Y protein 4): is active in, IBA | located in, EXP PMID:16488877; IEA
- Ss18l1 (SS18L1 subunit of BAF chromatin remodeling complex): is active in, IBA | located in, IDA PMID:14716005; IDA PMID:15488321; IDA PMID:15866867; IEA
- Stat3: is active in, IBA; ISO | located in, IDA PMID:19538478; IDA PMID:23884942; ISS; IEA; 1 more
- Stip1: is active in, ISO | located in, ISS; IEA
- Stk11: is active in, IBA | located in, EXP PMID:18774945; IEA; ISO
- Stk17b (serine/threonine kinase 17b): is active in, IBA | located in, IDA PMID:11481038; ISS; IEA; ISO
- Stub1: is active in, IEA; ISO | located in, IDA PMID:19237536; IDA (part of cerebral cortex neuron; existence overlaps cellular response to heat; part of cerebral cortex neuron; existence overlaps cellular response to hypoxia) PMID:19953350; IDA PMID:30980393; IEA
- Sycp2: located in, EXP PMID:9933407; IEA; ISO
- Sycp3: located in, EXP PMID:18391527; EXP PMID:9679134; IEA; ISO
- Synpo2: is active in, IBA | located in, IDA PMID:17923693; ISS; IEA; ISO
- Tbx21: is active in, IBA | located in, IDA PMID:16896914; IEA; ISO
- Tcf12: located in, IDA PMID:9418957; IEA; ISO
- Tcf25: located in, EXP PMID:32805187; IEA; ISO
- Tesk2: is active in, IBA | located in, IDA PMID:11418599; IEA
- Tfpt: located in, EXP PMID:10644725; IDA PMID:16229834; IEA
- Tgm2 (transglutaminase 2): located in, IDA PMID:11073883; IEA; ISO
- Th: located in, EXP PMID:21392500; EXP PMID:32778969; ISS; IEA; 1 more
- Timeless: located in, IDA PMID:11112428; IEA; ISO
- Tle3: is active in, IBA; ISO | located in, IDA PMID:10748198; IEA; ISS; ISO
- Tmub1: located in, EXP PMID:16014383; ISS; IEA; ISO
- Tnp2: is active in, IDA PMID:17682055; IBA | located in, EXP PMID:10961985; EXP PMID:14514679; IEA; ISO
- Tp53: is active in, IBA; ISO | located in, IDA PMID:17571083; IEA; ISS; ISO
- Trak2: located in, IDA PMID:12034717; IDA PMID:12435728
- Trmt1: is active in, IBA; IEA; ISO
- Trmt1l: is active in, ISS; IBA; ISO
- Trnau1ap: is active in, IBA | located in, EXP PMID:10606267; ISS; IEA; ISO
- Trpv1: located in, IDA PMID:22998799
- Tsc1: located in, IDA (part of hippocampal pyramidal neuron) PMID:23435171
- Tsg101 (tumor susceptibility 101): located in, IDA PMID:14761944; ISS; IEA; ISO
- Tslp: located in, IDA PMID:24668732
- Tspy1: is active in, IBA | located in, IEA; ISS
- Tub: located in, IDA PMID:25213649; IEA; ISO
- Tug1: is active in, IEA
- Tyro3 (TYRO3 protein tyrosine kinase): located in, IDA PMID:9175267
